microRNA set: CACAUUA
Species: Sus scrofa
Database: miEAA, miRBase Seed family mature

microRNAs (1):
- ssc-miR-323
